GO term: postsynaptic endosome membrane
Species: Rattus norvegicus
Database: Gene Ontology annotations
Description: The lipid bilayer surrounding a postsynaptic endosome.
Identifier: GO:0098895
Parent terms: is a endosome membrane; part of postsynaptic endosome
Child terms with annotated genes: postsynaptic early endosome membrane (1); postsynaptic recycling endosome membrane (10); extrinsic component of postsynaptic endosome membrane (2)
Aspect: cellular component
Evidence codes: ISO sequence orthology

Genes annotated directly (2):
- Anp32e (acidic nuclear phosphoprotein 32 family member E): is active in, ISO
- Mkln1 (muskelin 1): is active in, ISO

Further genes annotated to more specific terms (12):
Akap5 Abhd17b Zdhhc2 Tmub1 Snx1 Tfrc Rab11fip3 Myo5b Stx12 Nme4 Gripap1 Abhd17a
